Set: Male Infertility
Species: Homo sapiens
Database: Enrichr library GeDiPNet 2023
Set type: genes associated with a disease
Resource: http://gedipnet.bicnirrh.res.in/

Genes (23):
- AURKC (aurora kinase C)
- CFTR (CF transmembrane conductance regulator)
- DPY19L2 (dpy-19 like 2)
- FANCM (FA complementation group M)
- GOPC (golgi associated PDZ and coiled-coil motif containing)
- KLHL10 (kelch like family member 10)
- MEIOB (meiosis specific with OB-fold)
- NANOS1 (nanos C2HC-type zinc finger 1)
- NR5A1 (nuclear receptor subfamily 5 group A member 1)
- PICK1 (protein interacting with PRKCA 1)
- PMFBP1 (polyamine modulated factor 1 binding protein 1)
- SOHLH1 (spermatogenesis and oogenesis specific basic helix-loop-helix 1)
- SPATA16 (spermatogenesis associated 16)
- SUN5 (Sad1 and UNC84 domain containing 5)
- SYCE1 (synaptonemal complex central element protein 1)
- SYCP3 (synaptonemal complex protein 3)
- TAF4B (TATA-box binding protein associated factor 4b)
- TDRD9 (tudor domain containing 9)
- TEX11 (testis expressed 11)
- TEX14 (testis expressed 14, intercellular bridge forming factor)
- TEX15 (testis expressed 15, meiosis and synapsis associated)
- XRCC2 (X-ray repair cross complementing 2)
- ZMYND15 (zinc finger MYND-type containing 15)
